# ZNF507 (zinc finger protein 507)

Organism: Homo sapiens
Source: TransmiR v3, ChIP-seq

Level 1: binding at a predicted promoter (20):
- hsa-mir-10395
- hsa-mir-10401
- hsa-mir-12130
- hsa-mir-12136
- hsa-mir-3648-1
- hsa-mir-3928
- hsa-mir-3942
- hsa-mir-4713
- hsa-mir-4773-2
- hsa-mir-5004
- hsa-mir-5087
- hsa-mir-5584
- hsa-mir-636
- hsa-mir-6724-1
- hsa-mir-6724-3
- hsa-mir-6796
- hsa-mir-6811
- hsa-mir-6825
- hsa-mir-6846
- hsa-mir-7976

Level 2: binding at a promoter supported by high-throughput data (14):
hsa-mir-1254-1, hsa-mir-140, hsa-mir-324, hsa-mir-361, hsa-mir-3909, hsa-mir-4647, hsa-mir-4685, hsa-mir-4723, hsa-mir-4745, hsa-mir-548aw, hsa-mir-611, hsa-mir-6515, hsa-mir-6759, hsa-mir-6836
